Organism: Homo sapiens
Source: Harmonizome dataset Pathway Commons Protein-Protein Interactions
Set type: interacting protein
Association: protein-protein associations from low-throughput or high-throughput protein-protein interaction data
Measurement: association by data aggregation

Genes (7):
- CLN8 (CLN8 transmembrane ER and ERGIC protein)
- CLTA (clathrin light chain A)
- CLTC (clathrin heavy chain)
- DNAJC6 (DnaJ heat shock protein family (Hsp40) member C6)
- ELAVL1 (ELAV like RNA binding protein 1)
- HSPA8 (heat shock protein family A (Hsp70) member 8)
- YIPF2 (Yip1 domain family member 2)

Gene set: YIPF6
Yip1 domain family, member 6.  (NCBI Entrez Gene Database, 286451)
Link: http://www.ncbi.nlm.nih.gov/gene/286451
